Organism: Homo sapiens
Source: Harmonizome dataset HMDB Metabolites of Enzymes
Set type: metabolite
Association: protein-metabolite associations by manual literature curation
Measurement: association by literature curation

Genes (44):
B3GALT4, B3GALT5, B3GNT5, B4GALNT1, CD1A, CD1B, CD1C, CD1D, CD1E, CPTP, GBA2, GBGT1, GLTP, GLTPD2, GM2A, GPAA1, LBP, NEU3, NPC2, PIGA, PIGB, PIGC, PIGF, PIGG, PIGH,
PIGK, PIGL, PIGM, PIGN, PIGO, PIGP, PIGQ, PIGS, PIGT, PIGU, PIGV, PIGW, PIGX, PIGY, PIGZ, PLEKHA8, PLEKHA8P1, ST3GAL5, ST8SIA1

Set: Ganglioside GM2 (d18:0/18:1(11Z))
Link: http://www.hmdb.ca/metabolites/HMDB11898
